Organism: Xenopus tropicalis
Source: Alliance of Genome Resources disease annotations
Evidence codes: IEA electronic annotation

Associated genes (1):
- tgfb1 (transforming growth factor beta 1): implicated via orthology, IEA based on TGFB1 (Hsa)

Disease: Camurati-Engelmann disease 1
An osteosclerosis characterized by the cortical thickening of the diaphyses of the long bones that has material basis in domain-specific heterozygous mutations in the transforming growth factor-beta-1 gene (TGFB1) on chromosome 19q13.
Identifier: DOID:0061229
Synonyms: CAEND1
Parent terms: is a autosomal dominant disease; is a Camurati-Engelmann disease
